# DLNP_88, allen brain

Organism: Homo sapiens
Source: Human Reference Atlas ASCT+B tables
Organ: allen brain
References: Siletti, Kimberly et al. 2022. "Transcriptomic diversity of cell types across the adult human brain." bioRxiv. https://doi.org/10.1101/2022.10.12.511898; https://doi.org/10.1101/2022.10.12.511898

Gene markers (4):
- CD36 (CD36 molecule (CD36 blood group))
- IFNG-AS1 (IFNG regulatory antisense RNA 1)
- NPSR1 (neuropeptide S receptor 1)
- RP11-421N8.3

Located in: cerebral cortex
